# HPAF-II

Organism: Homo sapiens
Source: Harmonizome dataset COSMIC Cell Line Gene CNV Profiles
Set type: cell line
Association: gene-cell line associations by copy number variation of gene across cell lines
Measurement: copy number variation by microarray

High copy number (34):
LOC100506136, SEM1, SDHAF3, SLC25A13, DLX6-AS1, DLX5, DLX6, KCNT2, MIR591, MED21, BMAL2, C12orf71, FGFR1OP2, TM7SF3, INTS13, STK38L, BHLHE41, RASSF8, RASSF8-AS1, SSPN, MIR4302, ITPR2, BCAT1, LINC02909, IRAG2,
DNAI7, ETFRF1, KRAS, IGHG1, IGHE, IGHD, ADAM6, FAM30A, LINC00226

Low copy number (3):
LRRN3, PSG4, LOC284344
